Phenotype: increased cellular adenosine level
Species: Schizosaccharomyces pombe
Database: PomBase single-locus phenotype annotations
Description: A cell phenotype observed in the vegetative growth phase of the life cycle in which the amount of adenosine measured in a cell is higher than normal.
Identifier: FYPO:0006960
Synonyms: increased cellular adenosine level during vegetative growth
Parent terms: is a increased level of substance in cell during vegetative growth

Genes whose perturbation gives this phenotype (1):
- cwh43 (glycosylceramide biosynthesis protein): cwh43-G753R (amino_acid_mutation, Not assayed or wild type, Other) PMID:30072439
